Birth weight of first child 2744
Homo sapiens, Enrichr library UK Biobank GWAS v1

Set type: genes mapped to variants associated with a trait
Resource: https://www.ukbiobank.ac.uk/tag/gwas/

Genes (58):
- NUDT3 (nudix hydrolase 3)
- C10orf95 (chromosome 10 open reading frame 95)
- AGTR2 (angiotensin II receptor type 2)
- CFDP1 (chromatin remodeling protein CFDP1)
- LEKR1 (leucine, glutamate and lysine rich 1)
- NLRP13 (NLR family pyrin domain containing 13)
- ACTL9 (actin like 9)
- FURIN (furin, paired basic amino acid cleaving enzyme)
- ESR1 (estrogen receptor 1)
- NFIL3 (nuclear factor, interleukin 3 regulated)
- LSM3 (LSM3 homolog, U6 small nuclear RNA and mRNA degradation associated)
- ZFP36L2 (ZFP36 like 2 zinc finger CCCH-type)
- TET2 (tet methylcytosine dioxygenase 2)
- ADAM17 (ADAM metallopeptidase domain 17)
- CYP2C19 (cytochrome P450 family 2 subfamily C member 19)
- TRAFD1 (TRAF-type zinc finger domain containing 1)
- COL27A1 (collagen type XXVII alpha 1 chain)
- WT1 (WT1 transcription factor)
- SLC38A4 (solute carrier family 38 member 4)
- CAPRIN2 (caprin family member 2)
- EBF1 (EBF transcription factor 1)
- G6PC2 (glucose-6-phosphatase catalytic subunit 2)
- MTNR1B (melatonin receptor 1B)
- MTHFR (methylenetetrahydrofolate reductase)
- NOC3L (NOC3 like DNA replication regulator)
- YAP1 (Yes1 associated transcriptional regulator)
- LMO1 (LIM domain only 1)
- EPAS1 (endothelial PAS domain protein 1)
- RAI1 (retinoic acid induced 1)
- IL6 (interleukin 6)
- MICA (MHC class I polypeptide-related sequence A)
- CDKN1C (cyclin dependent kinase inhibitor 1C)
- ADGRG6 (adhesion G protein-coupled receptor G6)
- ATXN2 (ataxin 2)
- HMGA2 (high mobility group AT-hook 2)
- CRIM1 (cysteine rich transmembrane BMP regulator 1)
- MUC8 (mucin 8)
- TRIM73 (tripartite motif containing 73)
- ZFHX4 (zinc finger homeobox 4)
- AKAP13 (A-kinase anchoring protein 13)
- ADCY5 (adenylate cyclase 5)
- LPAR1 (lysophosphatidic acid receptor 1)
- SLC2A4 (solute carrier family 2 member 4)
- HKDC1 (hexokinase domain containing 1)
- HLA-A (major histocompatibility complex, class I, A)
- ITGA4 (integrin subunit alpha 4)
- CYP3A7 (cytochrome P450 family 3 subfamily A member 7)
- VGLL4 (vestigial like family member 4)
- PAH (phenylalanine hydroxylase)
- YKT6 (YKT6 vesicular SNARE protein)
- JADE2 (jade family PHD finger 2)
- DUSP1 (dual specificity phosphatase 1)
- ZBTB38 (zinc finger and BTB domain containing 38)
- FKBP5 (FKBP prolyl isomerase 5)
- KCNAB1 (potassium voltage-gated channel subfamily A regulatory beta subunit 1)
- LCORL (ligand dependent nuclear receptor corepressor like)
- HHIP (hedgehog interacting protein)
- RREB1 (ras responsive element binding protein 1)
